Organism: Homo sapiens
Source: miEAA, MirGeneDB node family precursor

microRNAs (6):
- hsa-mir-129-2
- hsa-mir-217
- hsa-mir-135b
- hsa-mir-129-1
- hsa-mir-135a-2
- hsa-mir-135a-1

microRNA set: Chordata
